Compound: CALCIUM CITRATE
Species: Homo sapiens
Database: Probes & Drugs

Targets (9):
- CADPS (calcium dependent secretion activator): agonist
- CALM1 (calmodulin 1): agonist
- CADPS2 (calcium dependent secretion activator 2): agonist
- PDCD6 (programmed cell death 6): agonist
- CALM2 (calmodulin 2): agonist
- CALM3 (calmodulin 3): agonist
- CHP1 (calcineurin like EF-hand protein 1): agonist
- NRXN1 (neurexin 1): agonist
- CASR (calcium sensing receptor): agonist
